Gene set: uhrf2
Organism: Homo sapiens
Source: Harmonizome dataset GeneRIF Biological Term Annotations
Set type: biological term
Association: gene-biological term associations from literature-supported statements describing functions of genes
Measurement: association by literature curation
ubiquitin-like with PHD and ring finger domains 2, E3 ubiquitin protein ligase. This gene encodes a nuclear protein which is involved in cell-cycle regulation. The encoded protein is a ubiquitin-ligase capable of ubiquinating PCNP (PEST-containing nuclear protein), and together they may play a role in tumorigenesis. The encoded protein contains an NIRF_N domain, a PHD finger, a set- and ring-associated (SRA) domain, and a RING finger domain and several of these domains have been shown to be essential for the regulation of cell proliferation. This protein may also have a role in intranuclear degradation of polyglutamine aggregates. Alternative splicing results in multiple transcript variants some of which are non-protein coding. [provided by RefSeq, Feb 2012] (NCBI Entrez Gene Database, 115426)

Genes (4):
ZBTB35, E2F1, LRRK2, UHRF2
